Su(var)205 (Suppressor of variegation 205) (part 3 of 3)
Drosophila melanogaster, TFLink, small- and large-scale evidence

Targets, continued:
mgr, Mgstl, Mgstl-RA, mh, Mhcl, mi, Mi-2, mia, mia-RA, mia-RB, mib1, mib2, Mic26-27, Mical, MICAL-like, MICU3, mIF2, mIF3, Miga, milt, mim, mindy3, mio, Mio-RE, mip120,
mip130, mip40, miple1, miple2, Mipp1, Mipp2, Miro, Mis12, Mitf, Mitofilin, mkg-p, Mkp, MKP-4, Mkp3, Mkrn1, Mks1, Mlc-c, mld, mld-RA, mldr, mle, mlt, mmd, MME1, Mmp2,
Mms19, mms4, mmy, mnb, mnd, mnd-RE, MnM, Mnn1, Mnr, Mnt, Mo25, Mob2, Mob3, Mob4, Moca-cyp, Mocs1, Mocs2A, Mocs2B, mod, mod(mdg4), modSP, Moe, mof, moi, Mon1,
mon2, Mondo, moody, mop, mor, mora, morgue, Mov10, Mp, MP1, Mpc1, Mpcp2, Mpi, Mpp6, Mppe, Mps1, mRF1, MRG15, MrgBP, mri, mrj, mrn, mRNA-cap, MRP, Mrp5,
mRpL1, mRpL10, mRpL12, mRpL13, mRpL16, mRpL17, mRpL18, mRpL19, mRpL2, mRpL2-RA, mRpL20, mRpL21, mRpL22, mRpL23, mRpL24, mRpL27, mRpL27-RA, mRpL28, mRpL3, mRpL32, mRpL33, mRpL34, mRpL35, mRpL37, mRpL38,
mRpL4, mRpL40, mRpL41, mRpL42, mRpL43, mRpL44, mRpL45, mRpL47, mRpL48, mRpL49, mRpL50, mRpL52, mRpL53, mRpL54, mRpL55, mRpL9, mRpS10, mRpS11, mRpS14, mRpS16, mRpS17, mRpS18B, mRpS18C, mRpS2, mRpS21,
mRpS22, mRpS23, mRpS24, mRpS25, mRpS26, mRpS29, mRpS30, mRpS31, mRpS33, mRpS34, mRpS5, mRpS6, mRpS9, mrt, Mrtf, Mrtf-RC, mrva, ms(3)K81, msb1l, MSBP, Msh6, msi, msi-RB, msk, msl-1,
msl-2, msl-3, msn, Msp300, mspo, msps, Msr-110, Msr-110-RC, MsR1, MsR2, mst, Mst36Fa, Mst36Fa-RA, Mst77F, Mst77Y-1, Mst85C, mt:ATPase6, mt:ATPase8, mt:CoII, mt:CoIII, mt:ND1, mt:ND2, mt:ND3, mt:ND4L, mt:ND5,
MTA1-like, Mtap, Mtch, mtd, mTerf3, mTerf5, MTF-1, mtgo, mth, mthl1, mthl10, mthl14, mthl15, mthl2, mthl5, mthl7, mthl8, Mtl, mtm, Mtmr6, MtnA, MtnF, Mgtor, Mtp, Mtpalpha,
Mtpbeta, Mtr3, Mtr4, mts, mtSSB, mTTF, mtTFB1, mtTFB2, mu2, mub, muc, mud, Mulk, mun-RB, Mur11Da, Mur2B, mura, mura-RC, mus201, mus301, mus302, mus304, mus312, muskelin, mute,
Muted, mv, Mvb12, Mvd, Mvl, mxc, mxc-RA, mxt, Myb, Mybbp1A, Myc, myd, Myd88, myo, Myo10A, Myo31DF, Myo61F, Myo81F, Myo95E, MYPT-75D, mys, Myt1, N, n-syb-RD, Naa15-16,
Naa20A, Naa30A, Naa40, Naa60, Naa80, Nab2, nac, Nacalpha, nAChRalpha3, nAChRalpha4, nAChRalpha5, nAChRalpha6, nAChRalpha7, nAChRbeta1, nAChRbeta3, NaCP60E, nAcRbeta-21C-RB, Nadk1a, Nadk1b, Nadk2, Nadsyn, Nagk, Naglu, Nak, NANS,
Nap1, NaPi-III, Naprt, NAT1, Naus, Naxd, Naxe, Nbr, nbs, NC2alpha, NC2alpha-RA, Nca, ncd, Nckx30C, nclb, ncm, Ncoa6, Nct, ND-13A, ND-13B, ND-15, ND-18, ND-19, ND-20, ND-24,
ND-30, ND-39, ND-42, ND-49, ND-51, ND-75, ND-ACP, ND-AGGG, ND-ASHI, ND-B12, ND-B14, ND-B14.5A, ND-B14.5B, ND-B14.7, ND-B15, ND-B16.6, ND-B17, ND-B17.2, ND-B18, ND-B22, ND-B8, ND-MLRQ, ND-MNLL, ND-MWFE, ND-PDSW,
ND-SGDH, Ndae1, Ndc1, Ndc80, Ndf, Ndfip, NdufA3, NdufV3, neb, Neb-cGP, nebu, nec, Nedd4, Nedd8, nej, Nelf-A, NELF-B, Nelf-E, Nemp, nemy, nenya, Neos, Nep1, Nep3, Nep7,
Nepl16, Nepl8, nerfin-2, nero, nes, nesd, net, NetA, NetB, Neto, neur, Neurl4, Nf-YA, Nf-YB, Nf-YC, Nf1, NFAT, NfI, Nhe1, Nhe2, Nhe3, NHP2, NijA, NimA, Nin,
ninaB, ninaG, NiPp1, Nipped-A, Nipped-B, Nipsnap, NitFhit, nito, NK7.1, NKAIN, nkd, NLaz, Nle, Nlg2, Nlg3, Nlg4, Nlp, nmd, Nmd3, Nmda1, Nmdar1, Nmdmc, nmdyn-D6, nmdyn-D7, Nmnat,
nmo, Nmt, Nna1, Nnf1a, Nnk, Nnp-1, Noa36, noc, nocte, nod, noe-RC, noi, nolo, Non1, Non2, Non3, nonA, nonC, Nop17l, nop5, Nop56, Nop60B, nopo, Nopp140, nord,
nord-RA, norpA, Nos, Nost, Not1, Not1-RE, Not10, Not3, NP15.6, Npc1a, Npc2a, Npc2b, Nph, Npl4, Nplp1, Nrd1, Nrg, nrm, nrm-RA, nrm-RB, Nrt, nrv1, nrv2, nrv3, Nrx-1,
Nrx-IV, Ns1, Ns2, Ns3, Ns4, NSD, Nse4, Nsf2, nsl1, nSMase, Nsun5, nSyb, Nt5a, Nt5b, Nt5c, Ntan1, ntc, Ntf-2, Ntf-2r, Ntl, Ntl-RB, Ntmt, NTPase, NtR, NtR-RA,
Nuak, Nubpl, NUCB1, nudC, nudE, nuf, nuf-RB, Nuf2, Nufip, Nufip-RA, Nulp1, numb, Nup107, Nup133, Nup153, Nup154, Nup188, Nup205, Nup214, Nup35, Nup358, Nup37, Nup43, Nup44A, Nup50,
Nup54, Nup58, Nup62, Nup75, Nup93-1, Nup93-2, Nup98-96, Nurf-38, nvd, nvy, nwk, nwk-RA, nxf2, Nxf3, nxf4, Nxt1, O-fut2, oaf, Oamb, Oatp30B, Oatp30B-RC, Oatp74D, obe, Obp19c, Obp19d,
Obp93a, Obp99b, ocm, Ocrl, Oct-TyrR, Octalpha2R, Octbeta1R, Octbeta2R, Octbeta3R, Oda, Odj, Oga, Ogdh, Ogg1, ogre, okr, olf413, Oli, omd, ome, onecut, opa, Opa1, opa1-like-RA, Opbp,
opm, or, Or13a, Or63a, Or67b, Orai, orb, orb-RA, orb-RD, orb2, Orc1, Orc2, Orc3, Orc4, Orc5, Orc6, Orcokinin, Orct, ORF1, orion, ORMDL, Orp8, osa, Osbp, Oscillin,
Oseg1, Oseg2, Oseg5, osi, osp, OstDelta, Ostgamma, Ote, otk, otk2, OtopLa, OtopLc, otu, out, ova, ox, OXA1L, oxt, oys, p, p115, p120ctn, p120ctn-RA, p130CAS, p130CAS-RA,
p190, p24-1, P32, p38a, p38b, p47, p53, P58IPK, P5CDh1, P5cr, P5cr-2, p8, Pa1, pAbp, Pabp2, pad, Paf-AHalpha, Paics, pain, Paip1, Pak, Pak3, Pal1, Pal2, pall,
pan, PAN2, PAN3, Panx, papi, PAPLA1, Papss, Papss-RD, par-1, par-6, para, Paris, park, pasha, pasha-RA, pasi1, pasi2, Pask, Past1, Past1-RB, Pat1, path, Patj, Patr-1, Patronin,
Patsas, pav, Pax, Pax-RF, Pbgs, pbl, Pbp49, Pbp95, Pc, PCB, Pcd, Pcf11, Pcf11-RA, PCID2, Pcif1, pck, pck-RC, pcm, Pcmt, PCNA, PCNA2, pcs, pcx, Pcyt1, PDCD-5,
Pdcd4, Pde11, Pde1c, Pde6, Pde8, Pde9, Pdfr, pdgy, Pdha, Pdhb, Pdi, Pdk, Pdk1, pdm3, Pdp, Pdp1, Pdrg1, pds5, Pdss2, Pdxk, PDZ-GEF, Pdzd8, Pect, Pef, PEK,
pelo, Pen, pen-2, peng, Pep, per, Peritrophin-A, pes, Pex1, Pex10, Pex11, Pex11c, Pex12, Pex13, Pex14, Pex16, Pex19, Pex23, Pex3, Pex5, Pex6, Pez, Pez-RA, Pfas, Pfdn1,
Pfdn5, Pfdn6, Pfk, Pfrx, Pfrx-RA, Pgant1, pgant10, Pgant2, Pgant3, Pgant35A, Pgant4, Pgant5, Pgant6, Pgant7, Pgant9, PGAP1, PGAP2, PGAP3, PGAP5, Pgi, Pgk, Pglym78, Pgm1, Pgm2a, PGRP-LA,
PGRP-LD, PGRP-LE, PGRP-LF, PGRP-SA, PGS1, ph-d, ph-d-RB, ph-p, PH4alphaEFB, Phae1, Phb2, pHCl-1, PHDP, PheRS-m, Phf5a, Phf7, PhKgamma, PhKgamma-RA, pho, phol, phr, phr6-4, phtf, phu, phyl,
PI31, Pi3K21B, Pi3K59F, Pi3K68D, Pi3K92E, Pi4KIIalpha, Pi4KIIalpha-RB, Pi4KIIIalpha, pic, PICK1, pico, pie, Piezo, Pif1, Pif1A, Pif1B, PIG-B, PIG-C, PIG-F, PIG-G, PIG-H, PIG-K, PIG-L, PIG-M, PIG-N,
PIG-O, PIG-Q, PIG-S, PIG-U, PIG-Wa, PIG-Wb, PIG-Z, pigeon, pigs, Pih1D1, pim, Pink1, Pino, pins, pinta, PIP4K, PIP5K59B, PIP5K59B-RE, PIP5K59B-RF, pirk, Pis, Pisd, pit, pita, Pits,
Pitslre, piwi, pix, pk, PK2-R2, Pk92B-RC, Pka-C1, Pka-C3, Pka-R1, Pka-R2, pkaap, Pkc53E, Pkc98E, PKD, Pkn, Plap, Plc21C, Pld, Pld3, Pldn, Plekhm1, PlexA, plexA-RB, PlexB, Pli,
pll, Plod, Plp, plu, plum, plx, PMCA, Pmi, pn, Pngl, Pnn, PNPase, pns, pnt, pnut, PNUTS, Poc1, pod1, poe, Pof, PolA1, DNApol-epsilon, DNApol-epsilon-RA, PolA2, POLDIP2, PolE1, PolE4,
PolG2, PolI, polo, PolQ, Polr1A, Polr1B, Polr1D, Polr1E, Polr1F, Polr1H, Polr2A, Polr2B, Polr2C, Polr2D, Polr2E, Polr2F, Polr2H, Polr2I, Polr2J, Polr3A, Polr3B, Polr3C, Polr3D, Polr3E, Polr3G,
Polr3H, PolrMT, polybromo, polybromo-RA, PolZ1, PolZ2, Pomp, pont, Pop1, Pop2, Pop4, Pop5, por, porin, POSH, pot, Pp1-87B, Pp1-Y1, Pp1alpha-96A, Pp2A-29B, PP2A-B'-RC, PP2A-B'-RK, Pp2B-14D, PP2C, Pp2C1,
Ppa, ppan, Ppat-Dpck, Ppcdc, PpD3, ppk29, ppk5, ppl, PPO3, Ppox, PPP1R15, PPP4R2r, pps, pps-RA, Ppt1, Ppt2, PpV, PQBP-1-RA, PQBP1, pr, prage, PRAS40, PrBP, prd1, pre-lola-G,
pre-mod(mdg4)-AA, pre-mod(mdg4)-AB, pre-mod(mdg4)-AD, pre-mod(mdg4)-AE, pre-mod(mdg4)-B, pre-mod(mdg4)-C, pre-mod(mdg4)-E, pre-mod(mdg4)-G, pre-mod(mdg4)-H, pre-mod(mdg4)-I, pre-mod(mdg4)-J, pre-mod(mdg4)-K, pre-mod(mdg4)-L, pre-mod(mdg4)-N, pre-mod(mdg4)-O, pre-mod(mdg4)-P, pre-mod(mdg4)-T, pre-mod(mdg4)-U, pre-mod(mdg4)-V, pre-mod(mdg4)-W, pre-mod(mdg4)-X, pre-mod(mdg4)-Y, pre-mod(mdg4)-Z, prel, Prestin,
Prestin-RA, prg, Prim2, primo-1, PRL-1, Proc, Proc-R, prod, prominin-like, Prosalpha2, Prosalpha3, Prosalpha4, Prosalpha5, Prosalpha6, Prosalpha7, Prosap, Prosbeta1, Prosbeta2, Prosbeta2R2, Prosbeta4, Prosbeta5, Prosbeta6, Prosbeta7, Prp16, Prp19,
Prp3, Prp31, Prp38, Prp40, Prp5, Prp6, Prp8, Prps, Prtl99C, prtp, Prx2, Prx3, Prx4, Prx5, Prx6005-RA, Prx6a, Prx6c, ps, ps-RK, Psa, Psa-RA, Psa-RC, Psc, Psf1, Psf3,
PsGEF, Psi, psidin, Psn, psq, Pss, pst, pst-RE, Pstk, ptc, Pten, pths, Ptip, PTP-ER, Ptp10D, Ptp36E, Ptp4E, Ptp4E-RC, Ptp52F, Ptp61F, Ptp69D, Ptp99A, Ptpa, Ptpa-RA, Ptpmeg,
Ptpmeg2, PTPMT1, Ptx1, Pu, puc, puf, pug, pum, puml, Pur-alpha, Pus1, Pus10, put, put-RA, Pvf1, Pvf3, Pvr, Pvr-RA, Pvr-RF, PVRAP, px, px-RC, pxb, Pxn, Pxt,
pyd, pyd-RJ, pygo, PyK, Pym, pyr, Pyroxd1, pyx, pzg, QIL1, qkr54B, qkr58E-1, qkr58E-2, qkr58E-3, qless, qm, qsm, Qsox1, qtc, qvr, r, r-l, r2d2, Rab1, Rab10,
Rab11, Rab11-RB, Rab14, Rab18, Rab2, Rab21, Rab21-RC, Rab23, Rab26, Rab27, Rab3, Rab3-GAP, Rab3-GEF, Rab30, Rab32, Rab35, Rab39, Rab4, Rab4-RB, Rab40, Rab5, Rab6, Rab7, Rab8, Rab8-RA,
Rab9, Rabex-5, RabGGTa, RabGGTb, RabX1, RabX4, RabX6, Rac1, Rac2, Rack1, rad-RB, Rad1, Rad23, rad50, Rae1, Raf, RAF2, RagA-B, RagC-D, Rala, RalGPS, Ran, Ranbp16, Ranbp21, RanBP3,
RanBPM, RanGAP, Rap1, Rap2l, RapGAP1, raptor, raptor-RA, ras, Ras64B, Ras85D, RasGAP1, raskol, Rassf, RASSF8, Rat1, rau, Ravus, raw, rb, Rb97D, Rbbp5, Rbcn-3A, Rbcn-3B, Rbf2, Rbfox1,
Rbm13, Rbp, Rbp1, Rbp1-like, Rbp6, Rbp9, Rbpn-5, Rbsn-5, Rca1, Rcc1, Rcd-1, Rcd2, Rcd4, Rchy1, rdgA, rdgB, rdgBbeta, rdgC, Rdh, Rdh1, Rdl, rdo, rdo-RA, rdog, rdx,
Reck, RecQ5, RecQ5-RB, red, ReepA, ReepB, Reepl1, ref(2)P, Ref1, REG, Reg-2, Reg-5, Regnase-1, regucalcin, regucalcin-RD, Rel, Remo, rempA, Reph, Reps, rept, REPTOR, REPTOR-BP, retinin, retm,
retn, Rev1, Rexo5, RfC3, RfC38, RfC4, RFeSP, Rfk, Rfx, Rfx-RA, rg, Rga, Rgk1, Rgk2, Rgk3, Rgk3-RC, rgn, rgr, rgr-RA, Rh5, Rh7, Rhau, rhea, rhea-RA, Rheb,
rho, rho-4, rho-5, rho-6, rho-6-RB, rho-7, Rho1, RhoBTB, RhoGAP100F, RhoGAP102A, RhoGAP15B, RhoGAP15B-RB, RhoGAP16F, RhoGAP18B, RhoGAP18B-RD, RhoGAP19D, RhoGAP1A, RhoGAP54D, RhoGAP68F, RhoGAP71E, RhoGAP92B, RhoGAP93B, RhoGAPp190, RhoGDI, RhoGEF2,
RhoGEF2-RD, RhoGEF3, RhoGEF4, RhoL, RhoU, Rhp, rib, Ric, RIC-3, ric8a, Rich, Rif1, Rift, rig, Rilpl, Rim, Rim-RA, Rim2, rin, ringer, Rint1, RIOK1, RIOK2, Rip11, Ripalpha,
rl, Rlb1, Rlip, RluA-1, RluA-2, Rm62, Rme-8, Rme-8-RA, RN-tre, RNASEK, RNaseX25, RNaseZ, Rnb, Rnf11, Rnf146, RNF220, rnh1, Rnmt, rno, Rnp4F, RnpS1, RnrL, RnrS, ro, robls54B,
robo-RB, robo1, robo2, Roc1a, Roc2, rod, Roe1, rogdi, roh, Rok, Root, Rop, roq, Ror, row, Rox8, RPA1, RPA2, RPA3, Rpe, Rph, Rpi, rpk, rpk-RA, RpL10,
RpL10Ab, RpL11, RpL12, RpL13, RpL13A, RpL14, RpL15, RpL17, RpL18, RpL18A, RpL19, RpL21, RpL22, RpL23, RpL23A, RpL24, RpL24-like, RpL26, RpL27, RpL27A, RpL28, RpL29, RpL3, RpL30, RpL31,
RpL32, RpL34a, RpL34b, RpL35, RpL35-RA, RpL35A, RpL36, RpL36A, RpL37-1, RpL38, RpL39, RpL4, RpL40, RpL41, RpL5, RpL6, RpL7, RpL7-like, RpL7A, RpL8, RpL9, RpLP0, RpLP0-like, RpLP2, Rpn1,
Rpn10, Rpn11, Rpn12, Rpn13, Rpn2, Rpn3, Rpn5, Rpn6, Rpn8, Rpn9, Rpp14a, Rpp14b, Rpp20, Rpp25, Rpp30, rpr, RpS10a, RpS10b, RpS11, RpS12, RpS14a, RpS14b, RpS15, RpS15Aa, RpS15Ab,
RpS16, RpS17, RpS18, RpS19a, RpS19b, RpS2, RpS20, RpS21, RpS23, RpS24, RpS25, RpS26, RpS27, RpS27A, RpS28a, RpS28b, RpS29, RpS30, RpS3A, RpS4, RpS5a, RpS6, RpS7, RpS8, Rpt1,
Rpt3, Rpt3R, Rpt4, Rpt4-RA, Rpt5, Rpt6, Rrp1, Rrp4, Rrp4-RA, Rrp40, Rrp42, Rrp45, Rrp46, Rrp47, Rrp5, Rrp6, Rrp6-RB, Rs1, Rsbp15, Rsf1, rst, rswl, Rtc1, RtcB, rtet,
Rtf1, RtGEF, Rtnl1, Rtnl1-RD, Rtnl2, rtv, Rubicon, rudhira, rumi, rump, rut, rux, RYBP, RyR, S, s-cup, s-cup-RB, S1P, S2P, S6k, S6kII, S6KL, SA1, sac, Sac1,
Saf-B, Saf6, Saf6-RA, SAK, salm, Sam-S, SamDC, san, sano, Sans, Sap-r, Sap130, Sap30, Sap47, Sar1, Sara, Sarm, Sas-4, Sas-6, Sas10, sau, sav, sax, sax-RA, sax-RB,
Saysd1, sba, Sbat, sbb, Sbds, Sbf, sbm, Sbp2, sbr, Sc2, Sc2-RA, SC35, SC35-RB, sca, scaf, SCaMC, Scamp, SCAP, SCAR, SCAR-RA, scat, scb, SCCRO3, SCCRO4, Sce,
sced, scf, Scgalpha, Scgbeta, Schip1, schlank, Scm, scny, SCOT, Scp2, ScpX, Scr, scra, scramb1, scrib, scro, scrt, Scsalpha1, ScsbetaA, ScsbetaG, scu, scyl, sd, sda, Sdb,
Sdc, SdhA, Sdhaf3, SdhB, SdhBL, SdhC, SdhD, sdk, sds22, sdt, sdt-RB, sea, Sec10, Sec13, Sec15, Sec16, Sec20, Sec22, Sec23, sec24-RA, Sec24AB, Sec24CD, Sec3, Sec31, Sec5,
Sec6, Sec61alpha, Sec61beta, Sec61gamma, Sec63, Sec71, Sec8, Secp43, SecS, sei, Seipin, SelG, SelR, SelT, Sem1, Sema1a, Sema1b, Sema2a, Sema2b, Sema5c, senju, sens-2, Sep4-RG, Sep5-RB, Septin1,
Septin2, Septin4, Septin5, seq, Serinc, SerRS, SerT, sesB, Sesn, Set, Set1, Set2, Set8, Setd3, Setx, sev, SF1, SF1-RA, SF2, Sf3a1, Sf3a2, Sf3b1, Sf3b2, Sf3b3, Sf3b6,
sff, sfl, Sfmbt, Sfp26Ad, Sfxn1-3, Sfxn2, Sgf11, Sgf29, sgg, sgl, sgll, Sgs1, Sgs3, Sgt, Sgt1, Sh, Sh3beta, SH3PX1, Shab, shakB, Shal, shams, Shark, Shaw, Shawl,
Shc, shep, shf, shg, shi, Shmt, shn, shn-RC, shop, shot, shps, shrb, Shrm, shtd, shu, shv, SiaT, sicily, sick, side, side-II, side-III, side-IV, side-RB, side-V,
side-VI, side-VII, side-VIII, SIDL, Sidpn, sif, SIFaR, Sik2, Sik3, Sil1, sima, simj, Sin-RC, Sin1, Sin3A, sina, sip2, sip2-RC, sip2-RD, sip3, Sirt1, Sirt2, Sirt4, Sirt6, Sirt7,
Sirup, siz, SK, Sk1, Sk2, skd, SKIP, skl, Skp2, SkpA, SkpB, skpB-RA, sktl, sky, sl, Slbp, Slc25A46a, SLC5A11, slgA, Slh, sli, slif, Slik, slim, Slimp,
Slip1, SLIRP1, sll, Slmap, slmb, slmo, slo, SLO2, Slob, sloth2, slow, slpr, Slu7, slv, slx1, sm, smal, SmB, SMC1, SMC2, SMC5, SMC6, SmD1, SmD2, SmD3,
SmE, SmF, smg, Smg5, Smg6, smid, Smn, smo, smog, Smox, smp-30, Smr, Sms, SMSr, Smu1, Smyd3, Smyd4-1, Smyd4-3, Smyd4-4, Smyd5, SmydA-3, sn, snama, Snap24, Snap25,
Snap29, Snapin, snf, SNF4Agamma, sni, Snm1, sno, Snoo, Snoo-RD, Snp, sNPF, sNPF-R, Snr1, Snrk, snRNP-U1-70K, snRNP-U1-C, SNRPG, sns, sns-RA, Snx1, Snx16, Snx17, Snx21, Snx27, Snx3,
snz, so, Sobp, Socs16D, Socs16D-RA, Socs36E, Sod1, Sodh2, sofe, sog, sol, solo, Son, sordd1, sordd2, Sos, soti, Sou, sov, sowah, Sox102F, Sox14, Sox15, Sox21b, SoYb,
SP1029, SP1173, SP2353, sp3, spag, Spag1, spartin, spas, Spase12, Spase22-23, Spase25, Spc105R, Spc105R-RA, Spc25, spdi, SpdS, Spec2, spel1, spen, Spf30, Spf45, spg, spi, spict, spidey,
spin, spir, spirit, Sply, Spn, spn-A, spn-B, spn-F, Spn-RA, Spn27A, Spn28Db, Spn42Da, Spn55B, Spn88Ea, Spn88Eb, SPoCk, SPoCk-RC, spoon, Spp, SppL, Spps, Spred, spri, sprt, Sps1,
Sps2, Spt, Spt-I, Spt20, Spt3, spt4, Spt5, Spt6, Spt7, Sptr, Spx, spz, spz3, spz4, sqd, sqh, Sqor, squ, sqz, sr, sra, Sras, Src42A, Src64B, SREBP,
Srg3, srl, Srlp, srp, Srp14, Srp14-RB, Srp19, Srp54, Srp54k, Srp68, Srp72, SRPK, SRPK-RA, SRPK-RB, SRPK-RC, Srpk79D, SrpRbeta, Srrm1, Srrm234, srw, Sry-alpha, Sry-beta, Sry-delta, Ssadh, Ssdp,
Ssdp-RB, Sse, ssh, Ssl1, ssp, ssp2, ssp3, ssp6, SsRbeta, sstn, Ssu72, ssx, St1, sta, stac, Stacl, stai, stai-RB, Stam, stas, Stat92E, stau, stc, stck, ste24a,
step, stet, sti, stil, Stim, Sting, Stip1, stl, Stlk, stmA, stnA, stnB, Stoml2, Strip, Stt3A, Stt3B, STUB1, stv, stw, stwl, stx, sty, Su(dx), su(f), Su(H),
su(Hw), Su(P), su(r), su(sable), Su(Tpl), Su(var)2-10, Su(var)2-10-RG, Su(var)2-10-RI, Su(var)2-HP2, Su(var)3-7, Su(var)3-9, su(w[a]), Su(z)12, Su(z)2, subdued, Sucb-RA, sud1, sug, Sugb, Sulf1, Sumo, sun, superdeath, Sur-8, Surf4,
Surf6, sut1, sut4, sut4-RB, SuUR, Suv3, sv, Svil, Svip, svr, sw, swa, SWIP, Swip-1, sws, Sws1, Swt1, sxc, Sxl, Syb, Sym, Syn, Syn1, Syn2, Syn2-RE,
Synd, syndapin, Syngr, Synj, Syp, Sys1, Syt1, Syt12, Syt14, Syt4, Syt7, Sytbeta, Syx13, Syx16, Syx17, Syx18, Syx1A, Syx4, Syx5, Syx6, Syx7, Syx8, t, T48, Tab2,
tacc, tacc-RA, tacc-RE, Tace, tadr, Taf1, Taf10, Taf10b, Taf11, Taf12, Taf13, TAF1B, TAF1C-like, Taf2, Taf3, Taf4, Taf5, Taf6, Taf7, Taf8, Taf9, tai, tai-RA, Tailor, Tak1,
Taldo, tamo, Tango1, Tango10, Tango11, Tango14, Tango2, Tango4, Tango5, Tango6, Tango9, tank, tant, Tap42, tapas, Tapdelta, tara, Targ1, Targ2, Targ3, Task7, Tasp1, tau, tay, Taz,
tbc, Tbc1d15-17, TBC1D16, Tbc1d22, TBC1D23, TBC1D5, TBC1d7, Tbc1d8-9, Tbca, Tbcd, Tbce, Tbh, Tbp, Tcs3, Tcs5, Tctp, Tdg, Tdrd3, tea, tef, tefu, Teh1, Teh2, Teh3, tei,
tej, Tektin-C, temp, Ten-a, Ten-m, Tep3, Tep4, TepIV-RA, TER94, Tes, Tet, TFAM, Tfb1, Tfb4, Tfb5, TfIIA-L, TfIIA-S, TfIIB, TfIIEalpha, TfIIEbeta, TfIIFalpha, TfIIFbeta, TfIIS, Tgi, tgo,
Tgs1, Tgt, TH1, THADA, Thd1-RA, THG, tHMG2, tho2, thoc5, thoc7, Thor, thr, ThrRS, ths, ths-RA, Tie, Tif-IA, Tig, tim, Tim10, Tim17b, Tim17b1, Tim22, Tim23, Tim8,
Tim9a, Tim9b, Timp, tin, Tina-1, tinc, tio, Tip60, tipE, Tis11, tj, tj-RB, tko, tkv, tkv-RA, tkv-RC, Tl, Tlk, tlk-RC, Tm1, TM9SF2, TM9SF3, TM9SF4, Tmem18, Tmem214,
TMEM216, Tmep, Tmf, Tmhs, tmod, tmod-RA, tmod-RC, TMS1-RA, Tmtc3, Tmx3, tna, tna-RB, Tnks, Tnpo, Tnpo-SR, Tob, toc, toc-RF, tok, Toll-6, Toll-7, Tollo, Tom20, Tom40, Tom7,
Tomosyn, Top1, Top2, Top3alpha, Top3beta, mTor, Torsin, tos, tou, tous, tow, toy, TP53INP, Tpc1, Tpi, TpnC4, TpnC41C, TpnC73F, TppII, Tpr2, Tpst, Tpt, tra, tra2, Traf4,
Traf6, tral, TRAM, Trap1, trbd, trc, Trc8, Treh, trem, Tret1-1, Trf, Trf2, Trf4-1, Trim9, trio, trio-RA, trio-RE, Trissin, TrissinR, Trl, trmt10a, trmt44, Trmt6, Trmt61, trn,
trn-RA, Trp1, Trp1-RB, Trpgamma, Trpm, TrpRS, TrpRS-m, trr, Trs20, Trs23, trsn, trus, trv, trx, Trx2, Trxr1, TrxT, Try29F, Ts, Tsc1, Tsen15, Tsen34, Tsf2, Tsp26A, Tsp29Fb,
Tsp39D, Tsp3A, Tsp42Ea, Tsp42Ed, Tsp42Ee, Tsp42Ef, Tsp42Eg, Tsp42Ej, Tsp42El, Tsp66E, Tsp86D, Tsp96F, Tspo, tsr, Tsr1, tst, tsu, Ttc1, Ttc19, Ttc7, Ttd14, tth, Tti1, ttk, TTLL12,
TTLL15, TTLL4A, TTLL4B, TTLL5, ttm50, ttv, tty, tub, tud, Tudor-SN, tum, tun, tup, Tusp, Tusp-RC, tutl, tweek, twin, twit, twr, tws, Txl, tyf, TyrR, TyrRS,
TyrRS-m, tzn, U2A, U2af38, U2af50, U3-55K, U4-U6-60K, Uba1, Uba2, Uba3, Uba5, Ubc2, Ubc4, Ubc6, UbcE2H, UbcE2M, Ube3a, Ube4B, Ubi-p5E, Ubi-p63E, ubl, UBL3, Ublcp1, Ubqn, Ubr1,
Ubr3, Uch-L5, Uck, Ucp4A, udd, udt, uex, Ufc1, Ufd1, Ufd4, Ufl1, Ufm1, Ufsp1, Ugalt, UGP, UGP-RE, Ugt302C1, Ugt303B2, Ugt316A1, Ugt35D1, Ugt36D1, Ugt50B3, uif, Ulp1, unc,
unc-104, Unc-115a, unc-119, unc-13, unc-13-4A, unc-13-RB, unc-13-RC, unc-45, unc-5, Unc-76, unc79, unc80, uncNacbeta, und, unk, uno, Unr, Upf1, Upf2, Upf3, UQCR-11, UQCR-14, UQCR-6.4, UQCR-C1, UQCR-C2,
UQCR-Q, Urod, Uros1, Use1, ush, usp, Usp1, Usp10, Usp12-46, Usp14, Usp15-31, Usp16-45, Usp2, Usp20-33, Usp32, Usp39, Usp47, Usp5, Usp7, Usp8, Utx, Uvrag, Uxs, uzip, ValRS,
Vamp7, Vang, vap, Vap33, vari, vari-RB, vas, velo, Veneno, VepD, ver, vers, vex, VGAT, Vha100-1, Vha100-2, Vha13, Vha14-1, Vha16-1, Vha16-5, Vha26, Vha36-1, Vha44, Vha55, Vha68-1,
Vha68-2, VhaAC39-1, VhaAC45RP, VhaM9.7-a, VhaM9.7-b, VhaM9.7-c, VhaPPA1-1, VhaSFD, Vhl, viaf, vib, vig, vig2, vih, vimar, Vinc, vir, vir-1, vlc, Vlet, vls, Vml, Vps11, Vps13, Vps13B,
Vps13D, Vps15, Vps16A, Vps2, Vps20, Vps20-RA, Vps24, Vps28, Vps29, Vps33B, Vps35, Vps36, Vps37B, Vps39, Vps4, Vps45, Vps52, Vps8, vret, vri, Vrp1, Vrp1-RE, vsg, Vsp37A, Vta1,
vtd, vtd-RA, Vti1a, Vti1b, vvl, w, wac, wake, wal, wap, wapl, WASp, waw, wcy, wda, wdb, wde, Wdfy2, wdn, Wdr24, Wdr33, Wdr37, Wdr59, Wdr62, WDR79,
Wdr81, Wdr82, Wdr92, wds, wech, Wee1, wek, wfs1, wg, wge, wgn, whd, wit, wkd, wls, wmd, wnd, Wnk, Wnt5, woc, woc-RB, wol, wor, wrd, wrm2,
WRNexo, wry, Wsck, wts, wuho, wun, wun2, wus, wwk, X11L, X11Lbeta, Xbp1, Xe7, xit, xmas, XNP, Xpc, Xpd, Xpd-RA, XRCC1, Xrcc2, Xrp1, Xxylt, yata, yellow-h,
yem, Yeti, Yif1, yin, Yip1d1, yip2, yki, Ykt6, YME1L, Ype, yps, yrt, Ythdc1, Ythdf, ytr, yuri, z, Z600, Zaf1, ZAP3, Zasp66, Zcchc7, zda, Zdhhc8, zetaCOP,
zetaCOP-RA, zf30C, zfh1, zfh2, Zfrp8, Zfrp8-RA, Zif, zip, Zip102B, Zip48C, Zip88E, Zip89B, Zip99C, ZIPIC, Zir, Ziz, Zmynd8, Zn72D, ZnT35C, ZnT49B, ZnT77C, ZnT86D, zormin, zpg, Zpr1,
zuc, Zw, Zw10, Zwilch, Zyx
